# succinate dehydrogenase (quinone) activity

Organism: Gallus gallus
Source: Gene Ontology annotations
Aspect: molecular function
Evidence codes: IBA biological aspect of ancestor; IEA electronic annotation; ISS sequence or structural similarity

Catalysis of the reaction: a quinone + succinate = a quinol + fumarate.

Genes annotated directly (2):
- SDHB (succinate dehydrogenase complex iron sulfur subunit B): contributes to, IEA | enables, IEA; ISS
- SDHA (succinate dehydrogenase complex flavoprotein subunit A): contributes to, IBA; IEA; ISS | enables, IEA

Identifier: GO:0008177
Parent terms: is a succinate dehydrogenase activity; is a oxidoreductase activity, acting on the CH-CH group of donors, quinone or related compound as acceptor
